Relations of Homo sapiens MKI67 in curated interaction databases, through Pathway Commons

MKI67 interacts with AARS2 (IntAct/BioGRID) [PMID 26949251]; ABCD3 (IntAct/BioGRID) [PMID 26949251]; ABI1 (IntAct/BioGRID) [PMID 26496610]; ABL1 (IntAct) [PMID 17474147]; ACE2 (BioGRID) [PMID 36057605]; ACIN1 (IntAct/BioGRID) [PMID 26949251]; ACTC1 (BioGRID) [PMID 30890647]; ACTN4 (IntAct/BioGRID) [PMID 26949251]; ACTR5 (IntAct/BioGRID) [PMID 26949251]; ADAR (BioGRID) [PMID 32433965]; ADARB1 (BioGRID) [PMID 32433965]; AKAP13 (IntAct/BioGRID) [PMID 30021884]; ALDOA (IntAct/BioGRID) [PMID 26949251]; ANLN (BioGRID) [PMID 31586073]; AP1G1 (IntAct/BioGRID) [PMID 26949251]; AP2B1 (IntAct/BioGRID) [PMID 30021884]; APBA1 (BioGRID) [PMID 33961781]; APOBEC3B (IntAct/BioGRID) [PMID 26949251]; ARCN1 (IntAct/BioGRID) [PMID 26949251]; ARFGAP2 (IntAct/BioGRID) [PMID 26949251]; ARHGAP10 (IntAct/BioGRID) [PMID 26949251]; ARHGEF1 (IntAct/BioGRID) [PMID 26949251]; ARHGEF18 (IntAct/BioGRID) [PMID 26949251]; ARID3B (IntAct/BioGRID) [PMID 26949251]; ARL1 (IntAct/BioGRID) [PMID 26949251].
MKI67 interacts with ARL16 (BioGRID) [PMID 35844135]; ARL4D (BioGRID) [PMID 35844135]; ASH2L (IntAct/BioGRID) [PMID 26949251]; ATAD3A (IntAct/BioGRID) [PMID 26949251]; ATF1 (BioGRID) [PMID 26949251]; ATF2 (BIND) [PMID 15546613]; ATP2A2 (IntAct/BioGRID) [PMID 26949251]; ATR (IntAct/BioGRID) [PMID 26949251]; ATRIP (IntAct/BioGRID) [PMID 26949251]; ATXN10 (IntAct/BioGRID) [PMID 26949251]; AURKB (BioGRID) [PMID 31586073]; B2M (IntAct) [PMID 28169297]; BAIAP2 (IntAct/BioGRID) [PMID 26949251]; BAIAP2L1 (IntAct/BioGRID) [PMID 26949251]; BARD1 (IntAct/BioGRID) [PMID 26949251]; BAZ2A (IntAct/BioGRID) [PMID 26949251]; BBX (IntAct/BioGRID) [PMID 26949251]; BEND3 (IntAct/BioGRID) [PMID 26949251]; BIRC3 (BioGRID) [PMID 30948266]; BMI1 (IntAct/BioGRID) [PMID 34316702]; BRCA1 (BioGRID) [PMID 25184681, 26831064]; BRD3 (BioGRID) [PMID 30554943]; BRD4 (BioGRID) [PMID 31239290, 32416067, 35987950]; BRD7 (IntAct/BioGRID) [PMID 26949251]; BRI3BP (IntAct/BioGRID) [PMID 26949251].
MKI67 interacts with BRIX1 (IntAct/BioGRID) [PMID 26949251]; BTF3 (BioGRID) [PMID 33644029]; BTRC (BioGRID) [PMID 36199071]; BUB1B (IntAct/BioGRID) [PMID 26949251]; C7orf50 (IntAct/BioGRID) [PMID 26949251]; C8orf33 (IntAct/BioGRID) [PMID 26949251]; CALML3 (IntAct/BioGRID) [PMID 26949251]; CAND1 (IntAct/BioGRID) [PMID 21145461]; CAPRIN1 (IntAct/BioGRID) [PMID 26949251]; CAPZB (BioGRID) [PMID 35271311]; CBR3 (IntAct/BioGRID) [PMID 26496610]; CBX1 (BIND/IntAct/DIP/BioGRID) [PMID 11793364, 26496610]; CBX3 (BIND/BioGRID/HPRD) [PMID 11793364, 12485163, 34079125]; CBX4 (IntAct) [PMID 21282530]; CBX5 (BIND/HPRD) [PMID 11793364, 12485163]; CCDC137 (IntAct/BioGRID) [PMID 26949251]; CCDC8 (BioGRID) [PMID 24711643]; CCDC86 (IntAct/BioGRID) [PMID 26949251]; CCDC87 (IntAct/BioGRID) [PMID 26949251]; CCND1 (BioGRID) [PMID 21654808]; CCNT1 (IntAct/BioGRID) [PMID 26949251]; CDC20 (BioGRID) [PMID 34942119]; CDC23 (IntAct/BioGRID) [PMID 26949251]; CDC40 (IntAct/BioGRID) [PMID 26949251]; CDC42 (IntAct/BioGRID) [PMID 26949251].
MKI67 interacts with CDH1 (BioGRID) [PMID 34942119]; CDK1 (IntAct/BioGRID) [PMID 10502411, 32707033]; CDK13 (IntAct/BioGRID) [PMID 26949251]; CDK5RAP3 (IntAct/BioGRID) [PMID 26949251]; CDK7 (IntAct/BioGRID) [PMID 29568061, 32707033]; CDKL2 (IntAct/BioGRID) [PMID 32707033]; CENPF (IntAct/BioGRID) [PMID 26949251]; CENPM (IntAct/BioGRID) [PMID 26949251]; CEP41 (IntAct/BioGRID) [PMID 26949251]; CFTR (IntAct) [PMID 36012204]; CGGBP1 (IntAct/BioGRID) [PMID 26949251]; CHAMP1 (IntAct/BioGRID) [PMID 26949251]; CHD3 (IntAct/BioGRID) [PMID 26949251, 28977666]; CHD4 (BioGRID) [PMID 28977666, 32744500]; CHD7 (IntAct/BioGRID) [PMID 26949251]; CHD8 (IntAct/BioGRID) [PMID 26949251]; CHEK2 (IntAct/BioGRID) [PMID 34591612]; CHMP4B (BioGRID) [PMID 31586073]; CHMP4C (BioGRID) [PMID 31586073]; CHTF18 (IntAct/BioGRID) [PMID 26949251]; CIT (BioGRID) [PMID 31586073]; CNOT10 (IntAct/BioGRID) [PMID 26949251]; CNOT7 (IntAct/BioGRID) [PMID 26949251]; COIL (IntAct/BioGRID) [PMID 26949251]; CSNK2A2 (BioGRID) [PMID 35271311].
MKI67 interacts with CTBP1 (IntAct) [PMID 31041561]; CTBP2 (BioGRID) [PMID 35831314]; CTCF (IntAct/BioGRID) [PMID 26949251]; CTNNB1 (BIND/BioGRID) [PMID 15592430, 15829968, 27684187]; CTNNBL1 (IntAct/BioGRID) [PMID 26949251]; CUL3 (BioGRID) [PMID 35563538]; CUL5 (IntAct/BioGRID) [PMID 26949251]; CUL7 (BioGRID) [PMID 24711643]; CWC22 (IntAct/BioGRID) [PMID 26949251]; CXXC1 (IntAct/BioGRID) [PMID 26949251]; DAXX (IntAct/BioGRID) [PMID 26496610]; DCAF13 (IntAct/BioGRID) [PMID 26949251]; DCPS (BioGRID) [PMID 29478914]; DDX17 (HPRD) [PMID 15848144]; DDX23 (HPRD) [PMID 15848144]; DDX24 (IntAct/BioGRID) [PMID 26949251]; DDX27 (IntAct/BioGRID) [PMID 26949251]; DDX31 (IntAct/BioGRID) [PMID 26949251]; DDX5 (HPRD) [PMID 15848144]; DDX50 (IntAct/BioGRID) [PMID 26949251]; DDX54 (IntAct/BioGRID) [PMID 26949251]; DDX56 (IntAct/BioGRID) [PMID 26949251]; DHX36 (IntAct/BioGRID) [PMID 26949251]; DHX9 (HPRD) [PMID 15848144]; DIABLO (IntAct/BioGRID) [PMID 26949251].
MKI67 interacts with DIDO1 (IntAct/BioGRID) [PMID 26949251]; DLAT (IntAct/BioGRID) [PMID 26949251]; DMAP1 (IntAct/BioGRID) [PMID 26949251]; DNAH3 (IntAct/BioGRID) [PMID 26949251]; DNAJA2 (IntAct/BioGRID) [PMID 26949251]; DNM3 (IntAct/BioGRID) [PMID 26949251]; DNMBP (IntAct/BioGRID) [PMID 26949251]; DNTTIP2 (IntAct/BioGRID) [PMID 26949251]; DOCK10 (IntAct/BioGRID) [PMID 26949251]; DOCK7 (IntAct/BioGRID) [PMID 26949251]; DOT1L (BioGRID) [PMID 35850772]; DRG2 (IntAct/BioGRID) [PMID 26949251]; DST (IntAct/BioGRID) [PMID 26949251]; DYRK1A (BioGRID) [PMID 30979931]; E2F1 (BIND) [PMID 10766737, 11799067]; E2F3 (BIND) [PMID 10766737]; E2F4 (BIND) [PMID 10766737, 11799067, 15525513, 15782160]; ECPAS (BioGRID) [PMID 20682791]; ECT2 (BioGRID) [PMID 31586073]; EFTUD2 (HPRD) [PMID 15848144]; EHD1 (IntAct/BioGRID) [PMID 26949251]; EIF2D (IntAct/BioGRID) [PMID 26949251]; EIF3B (IntAct/BioGRID) [PMID 26949251]; EIF3C (IntAct/BioGRID) [PMID 26949251]; EIF3D (IntAct/BioGRID) [PMID 26949251].
MKI67 interacts with EIF3H (IntAct/BioGRID) [PMID 26949251]; ELAVL1 (HPRD) [PMID 15848144]; EP400 (IntAct/BioGRID) [PMID 26949251]; EPC2 (IntAct/BioGRID) [PMID 26949251]; EPHA1 (IntAct/BioGRID) [PMID 35384245]; EPS8L2 (BioGRID) [PMID 35831314]; ERCC3 (IntAct/BioGRID) [PMID 26949251]; ESR1 (IntAct/BioGRID) [PMID 21182205]; ESR2 (IntAct) [PMID 21182203]; EWSR1 (IntAct/BioGRID) [PMID 26949251]; EXOSC7 (IntAct/BioGRID) [PMID 26949251]; EXOSC9 (IntAct/BioGRID) [PMID 26949251]; EZH2 (IntAct/BioGRID) [PMID 26496610, 36517590]; FAM111A (IntAct/BioGRID) [PMID 26949251]; FAM83D (IntAct/BioGRID) [PMID 26949251]; FANCD2 (BioGRID) [PMID 31180492]; FBL (IntAct/BioGRID/HPRD) [PMID 15848144, 29568061]; FERMT1 (IntAct/BioGRID) [PMID 26949251]; FGFBP1 (BioGRID) [PMID 33961781]; FIP1L1 (IntAct/BioGRID) [PMID 26949251]; FMNL3 (IntAct/BioGRID) [PMID 26949251]; FMR1 (IntAct/BioGRID) [PMID 26949251]; FOXP4 (BioGRID) [PMID 22939629]; FRAS1 (IntAct/BioGRID) [PMID 26949251]; FRG1 (IntAct/BioGRID) [PMID 26949251].
MKI67 interacts with FRK (IntAct/BioGRID) [PMID 32707033]; FSD2 (IntAct/BioGRID) [PMID 26949251]; FTSJ3 (IntAct/BioGRID) [PMID 26949251]; FUBP1 (IntAct/BioGRID) [PMID 26949251]; FUBP3 (IntAct/BioGRID) [PMID 26949251]; FUS (IntAct/BioGRID) [PMID 26949251]; FXR2 (IntAct/BioGRID) [PMID 26949251]; FYN (IntAct) [PMID 17474147]; G3BP1 (IntAct/BioGRID) [PMID 26777405, 26949251, 34901782]; G3BP2 (IntAct) [PMID 34901782]; GBA1 (BioGRID) [PMID 34644545]; GGH (BioGRID) [PMID 35831314]; GNL2 (IntAct/BioGRID) [PMID 26949251]; GNL3 (IntAct/BioGRID) [PMID 26949251]; GNL3L (IntAct/BioGRID) [PMID 26949251]; GPATCH4 (IntAct/BioGRID) [PMID 26949251]; GRB10 (IntAct/BioGRID) [PMID 26949251]; GRK7 (IntAct/BioGRID) [PMID 32707033]; GSK3B (IntAct/BioGRID) [PMID 32707033]; GTF3C1 (IntAct/BioGRID) [PMID 26949251]; GTPBP4 (IntAct/BioGRID) [PMID 26949251]; H1-0 (BioGRID) [PMID 35271311]; H1-10 (HPRD) [PMID 15848144]; H1-2 (HPRD) [PMID 15848144]; H2AC14 (BioGRID) [PMID 35271311].
MKI67 interacts with H2AX (IntAct/BioGRID) [PMID 26949251]; H2BC10 (BioGRID) [PMID 34079125]; H2BC21 (BioGRID) [PMID 35271311]; H2BC4 (BioGRID) [PMID 34079125]; H2BC6 (BioGRID) [PMID 34079125]; H2BC7 (BioGRID) [PMID 34079125]; H2BC8 (BioGRID) [PMID 34079125]; H3-3A (BioGRID) [PMID 36089195]; H3-3B (BioGRID) [PMID 36089195]; H3C1 (IntAct/BioGRID) [PMID 29568061, 34079125, 36089195]; H3C10 (IntAct/BioGRID) [PMID 29568061, 34079125, 36089195]; H3C11 (IntAct/BioGRID) [PMID 29568061, 34079125, 36089195]; H3C12 (IntAct/BioGRID) [PMID 29568061, 34079125, 36089195]; H3C2 (IntAct/BioGRID) [PMID 29568061, 34079125, 36089195]; H3C3 (IntAct/BioGRID) [PMID 29568061, 34079125, 36089195]; H3C4 (IntAct/BioGRID) [PMID 29568061, 34079125, 36089195]; H3C6 (IntAct/BioGRID) [PMID 29568061, 34079125, 36089195]; H3C7 (IntAct/BioGRID) [PMID 29568061, 34079125, 36089195]; H3C8 (IntAct/BioGRID) [PMID 29568061, 34079125, 36089195]; H4C1 (BioGRID) [PMID 30804502]; H4C11 (BioGRID) [PMID 30804502]; H4C12 (BioGRID) [PMID 30804502]; H4C13 (BioGRID) [PMID 30804502]; H4C14 (BioGRID) [PMID 30804502]; H4C15 (BioGRID) [PMID 30804502].
MKI67 interacts with H4C16 (BioGRID) [PMID 30804502]; H4C2 (BioGRID) [PMID 30804502]; H4C3 (BioGRID) [PMID 30804502]; H4C4 (BioGRID) [PMID 30804502]; H4C5 (BioGRID) [PMID 30804502]; H4C6 (BioGRID) [PMID 30804502]; H4C8 (BioGRID) [PMID 30804502]; H4C9 (BioGRID) [PMID 30804502]; HADHB (IntAct/BioGRID) [PMID 26949251]; HASPIN (IntAct/BioGRID) [PMID 32707033]; HAUS5 (IntAct/BioGRID) [PMID 26949251]; HAX1 (IntAct/BioGRID) [PMID 26949251]; HBA1 (IntAct/BioGRID) [PMID 26949251]; HBA2 (IntAct/BioGRID) [PMID 26949251]; HBB (IntAct/BioGRID) [PMID 26949251]; HBP1 (BioGRID) [PMID 29911972]; HCFC1 (IntAct/BioGRID) [PMID 26949251]; HDAC1 (IntAct/BioGRID) [PMID 26949739]; HDAC2 (IntAct/BioGRID) [PMID 26949251, 30737378]; HDAC9 (IntAct/BioGRID) [PMID 23752268]; HDLBP (BioGRID) [PMID 36244648]; HEATR6 (IntAct/BioGRID) [PMID 26949251]; HERC2 (IntAct) [PMID 29426014]; HINFP (BioGRID) [PMID 17577209]; HIRA (IntAct/BioGRID) [PMID 26949251].
MKI67 interacts with HMGA2 (BioGRID) [PMID 36835656]; HNRNPA1 (HPRD) [PMID 15848144]; HNRNPA2B1 (HPRD) [PMID 15848144]; HNRNPA3 (HPRD) [PMID 15848144]; HNRNPC (HPRD) [PMID 15848144]; HNRNPK (HPRD) [PMID 15848144]; HNRNPL (HPRD) [PMID 15848144]; HNRNPR (HPRD) [PMID 15848144]; HNRNPU (HPRD) [PMID 15848144]; HNRNPUL2 (IntAct/BioGRID) [PMID 26949251]; HSP90B1 (IntAct/BioGRID) [PMID 26949251]; HSPE1 (IntAct/BioGRID) [PMID 26949251]; IFI16 (IntAct/BioGRID) [PMID 25665578, 25693804, 26949251]; IFI44 (IntAct/BioGRID) [PMID 26949251]; IFI44L (HPRD) [PMID 15848144]; IGHG1 (IntAct) [PMID 26949251]; IK (IntAct/BioGRID) [PMID 26949251]; IKZF1 (BioGRID) [PMID 35583604]; IKZF3 (BioGRID) [PMID 35583604]; ILKAP (BioGRID) [PMID 35831314]; IMP3 (IntAct/BioGRID) [PMID 26949251]; INTS15 (IntAct/BioGRID) [PMID 26949251]; INTS5 (IntAct/BioGRID) [PMID 26949251]; INTS7 (IntAct/BioGRID) [PMID 26949251]; IPO5 (IntAct/BioGRID) [PMID 26949251].
MKI67 interacts with IRAK1 (IntAct/BioGRID) [PMID 26949251]; IRF2BP1 (IntAct/BioGRID) [PMID 26949251]; IRF2BPL (IntAct/BioGRID) [PMID 26949251]; ISG20L2 (IntAct/BioGRID) [PMID 26949251]; JRK (IntAct/BioGRID) [PMID 26949251]; JRKL (IntAct/BioGRID) [PMID 26949251]; JUN (BIND/IntAct) [PMID 15546613, 16007074, 25609649]; KAT5 (BIND) [PMID 15829968]; KHSRP (IntAct/BioGRID) [PMID 26949251]; KIF14 (BioGRID) [PMID 31586073]; KIF15 (IntAct/DIP/BioGRID/HPRD) [PMID 10878014]; KIF18A (IntAct/BioGRID) [PMID 26949251]; KIF18B (IntAct/BioGRID) [PMID 26949251]; KIF20A (BioGRID) [PMID 31586073]; KIF20B (IntAct/BioGRID) [PMID 26949251]; KIF23 (BioGRID) [PMID 31586073]; KMT2D (IntAct/BioGRID) [PMID 26949251]; KNOP1 (IntAct/BioGRID) [PMID 26949251]; KPNA1 (IntAct/BioGRID) [PMID 26949251]; KPNA4 (IntAct/BioGRID) [PMID 26949251]; KRI1 (IntAct/BioGRID) [PMID 26949251]; KRT15 (IntAct/BioGRID) [PMID 26949251]; KRT73 (IntAct/BioGRID) [PMID 26949251]; KSR2 (IntAct/BioGRID) [PMID 32707033]; LAMB3 (IntAct/BioGRID) [PMID 26949251].
MKI67 interacts with LDHA (IntAct/BioGRID) [PMID 26949251]; LENG8 (IntAct/BioGRID) [PMID 26949251]; LIMA1 (IntAct/BioGRID) [PMID 26949251]; LIMK1 (IntAct/BioGRID) [PMID 32707033, 33961781]; LMNA (IntAct/BioGRID) [PMID 22412018, 29568061]; LMNB2 (IntAct/BioGRID) [PMID 26949251]; LONP1 (IntAct/BioGRID) [PMID 26949251]; LONP2 (IntAct/BioGRID) [PMID 26949251]; LRRK2 (IntAct) [PMID 23075850]; LSM2 (IntAct/BioGRID) [PMID 26949251]; LTBR (IntAct/BioGRID) [PMID 26186194, 28514442, 33961781]; LYAR (IntAct/BioGRID) [PMID 26949251]; MAK16 (IntAct/BioGRID) [PMID 26949251]; MAP1B (IntAct/BioGRID) [PMID 26949251]; MAP1LC3B (BioGRID) [PMID 33545068]; MAP3K14 (IntAct/BioGRID) [PMID 32707033]; MAP3K20 (IntAct/BioGRID) [PMID 26949251]; MAP7D1 (IntAct/BioGRID) [PMID 26949251]; MARK2 (IntAct/BioGRID) [PMID 26949251]; MAU2 (BioGRID) [PMID 31010829]; MB21D2 (BioGRID) [PMID 35831314]; MBD2 (BIND) [PMID 14633992]; MBD3 (BIND) [PMID 14633992]; MCM2 (BioGRID) [PMID 25963833]; MCM3 (IntAct/BioGRID) [PMID 26949251].
MKI67 interacts with MCM5 (IntAct/BioGRID) [PMID 26949251]; MCM6 (IntAct/BioGRID) [PMID 26949251]; MDC1 (BioGRID) [PMID 22990118]; MECP2 (IntAct/BioGRID) [PMID 26949251, 28514442]; MED12 (IntAct/BioGRID) [PMID 26949251, 27684187]; MED24 (IntAct/BioGRID) [PMID 26949251]; MELK (IntAct/BioGRID) [PMID 26949251]; MEN1 (BioGRID) [PMID 35850772]; METTL13 (IntAct/BioGRID) [PMID 26949251]; METTL17 (IntAct/BioGRID) [PMID 26949251]; MGA (IntAct/BioGRID) [PMID 26949251]; MKRN1 (BioGRID) [PMID 32460013]; MMGT1 (BioGRID) [PMID 35271311]; MMS19 (IntAct/BioGRID) [PMID 26949251]; MNDA (IntAct/BioGRID) [PMID 25665578]; MOGS (IntAct/BioGRID) [PMID 26949251]; MOV10 (IntAct/BioGRID) [PMID 26949251]; MPHOSPH10 (IntAct/BioGRID) [PMID 26949251]; MRE11 (IntAct/BioGRID) [PMID 26949251]; MRPL17 (IntAct/BioGRID) [PMID 26949251]; MRPL35 (IntAct/BioGRID) [PMID 28514442]; MRPL45 (IntAct/BioGRID) [PMID 26949251]; MRPL54 (IntAct/BioGRID) [PMID 26949251]; MRPS14 (IntAct/BioGRID) [PMID 26949251]; MRPS16 (IntAct/BioGRID) [PMID 26949251].
MKI67 interacts with MRPS22 (IntAct/BioGRID) [PMID 26949251]; MRPS25 (IntAct/BioGRID) [PMID 26949251]; MRPS27 (IntAct/BioGRID) [PMID 26949251]; MRTO4 (IntAct/BioGRID) [PMID 26949251]; MST1R (IntAct/BioGRID) [PMID 35384245]; MTHFD1L (IntAct/BioGRID) [PMID 26949251]; MYC (BioGRID) [PMID 29467282, 36424410]; MYCN (BioGRID) [PMID 35013218]; MYH14 (IntAct/BioGRID) [PMID 26949251]; MYH3 (IntAct/BioGRID) [PMID 26949251]; NAA40 (BioGRID) [PMID 33916271]; NAV2 (IntAct/BioGRID) [PMID 30021884]; NBR1 (BioGRID) [PMID 33545068]; NCBP1 (IntAct) [PMID 32960270]; NCBP3 (IntAct/BioGRID) [PMID 26949251]; NCL (HPRD) [PMID 15848144]; NCOA6 (BioGRID) [PMID 35831314]; NDN (BioGRID) [PMID 32529326]; NEIL2 (IntAct/BioGRID) [PMID 26949251]; NF1 (IntAct/BioGRID) [PMID 26949251]; NFIC (IntAct/BioGRID) [PMID 26949251]; NHLH1 (IntAct/BioGRID) [PMID 35140242]; NIFK (IntAct/DIP/BioGRID/HPRD) [PMID 11342549, 14659764, 16244663, 26949251, 34079125]; NIPBL (IntAct/BioGRID) [PMID 26949251]; NKRF (IntAct/BioGRID) [PMID 26949251].
MKI67 interacts with NLE1 (BioGRID) [PMID 37689310]; NMNAT1 (IntAct/BioGRID) [PMID 26949251]; NOC3L (IntAct/BioGRID) [PMID 26949251]; NOLC1 (HPRD) [PMID 15848144]; NONO (HPRD) [PMID 15848144]; NOP2 (HPRD) [PMID 15848144]; NOP53 (IntAct/BioGRID) [PMID 26949251]; NOP56 (IntAct/BioGRID) [PMID 26496610]; NOP58 (IntAct/BioGRID) [PMID 26949251]; NPM1 (IntAct/BioGRID/HPRD) [PMID 15848144, 26496610, 35271311]; NPM3 (BioGRID) [PMID 33961781, 35271311]; NR2C2 (IntAct/BioGRID) [PMID 26949251, 30463901]; NR2F2 (IntAct/BioGRID) [PMID 26949251]; NRF1 (BIND/IntAct/BioGRID) [PMID 15525513, 26949251]; NSA2 (IntAct/BioGRID) [PMID 26949251]; NSD2 (BioGRID) [PMID 31248990]; NUAK1 (IntAct/BioGRID) [PMID 32707033]; NUMA1 (BioGRID) [PMID 35271311]; NUP43 (BioGRID) [PMID 37689310]; NUP85 (IntAct/BioGRID) [PMID 26949251]; NUPR1 (BioGRID) [PMID 32780723]; NVL (IntAct/BioGRID) [PMID 26949251]; NXF1 (IntAct/BioGRID) [PMID 26949251]; OAS3 (IntAct/BioGRID) [PMID 26949251]; OBSL1 (BioGRID) [PMID 24711643].
MKI67 interacts with OGT (IntAct/BioGRID) [PMID 26949251]; OPA1 (IntAct/BioGRID) [PMID 26949251]; OPTN (BioGRID) [PMID 33545068]; OSBPL5 (IntAct/BioGRID) [PMID 26949251]; PAK1IP1 (IntAct/BioGRID) [PMID 26949251]; PARP1 (BioGRID/HPRD) [PMID 15848144, 35013556]; PARP14 (IntAct/BioGRID) [PMID 26949251]; PASK (BioGRID) [PMID 24778252]; PAXBP1 (IntAct/BioGRID) [PMID 26949251]; PCBP1 (BioGRID) [PMID 27684187]; PDCD6IP (IntAct/BioGRID) [PMID 26949251]; PDLIM7 (BioGRID) [PMID 35831314]; PDS5A (BioGRID) [PMID 31010829]; PES1 (IntAct/BioGRID) [PMID 26949251]; PHF10 (IntAct/BioGRID) [PMID 26949251]; PHLDB1 (IntAct/BioGRID) [PMID 30021884]; PI4KA (IntAct/BioGRID) [PMID 26949251]; PIAS1 (HPRD) [PMID 15848144]; PICALM (IntAct/BioGRID) [PMID 26949251]; PIM3 (IntAct/BioGRID) [PMID 32707033]; PKP2 (IntAct/BioGRID) [PMID 26949251]; PLEKHA4 (BioGRID) [PMID 31091453]; PLK3 (IntAct/BioGRID) [PMID 32707033]; PMVK (IntAct/BioGRID) [PMID 26949251]; PNN (IntAct/BioGRID) [PMID 26949251].
MKI67 interacts with POLR1F (IntAct/BioGRID) [PMID 26949251]; POLR3B (BioGRID) [PMID 35271311]; POP1 (IntAct/BioGRID) [PMID 26949251]; POP7 (IntAct/BioGRID) [PMID 26949251]; PPAN (IntAct/BioGRID) [PMID 26949251]; PPHLN1 (IntAct/BioGRID) [PMID 26949251]; PPIB (BioGRID) [PMID 26344197]; PPIH (IntAct/BioGRID) [PMID 26949251]; PPIL1 (IntAct/BioGRID) [PMID 26949251]; PPP1CA (IntAct/BioGRID) [PMID 19389623, 26186194, 27880917, 28514442, 29764992, 33961781]; PPP1CC (IntAct/BioGRID) [PMID 24366813, 26186194, 27880917, 28330616, 28514442, 30344098 and 1 more]; PPP1R3A (BioGRID) [PMID 24366813]; PPP2R1A (IntAct/BioGRID) [PMID 26949251]; PPP2R2B (IntAct) [PMID 19156129]; PPP2R5A (BioGRID) [PMID 26949251]; PRC1 (BioGRID) [PMID 31586073]; PRKCB (HPRD) [PMID 10502411]; PRKDC (HPRD) [PMID 15848144]; PRKN (BioGRID) [PMID 35256949]; PRPF3 (IntAct/BioGRID) [PMID 26949251]; PRPF8 (IntAct/BioGRID/HPRD) [PMID 15848144, 26949251]; PTBP3 (IntAct) [PMID 22575643]; PTCD3 (IntAct/BioGRID) [PMID 26949251]; PTEN (BioGRID) [PMID 31685992]; PTMA (BioGRID) [PMID 35271311].
MKI67 interacts with PTP4A1 (IntAct/BioGRID) [PMID 26949251]; PTPMT1 (IntAct/BioGRID) [PMID 26949251]; PUM3 (IntAct/BioGRID) [PMID 26949251]; PURA (IntAct/BioGRID) [PMID 26949251]; PURB (IntAct/BioGRID) [PMID 26949251]; PWWP3A (IntAct/BioGRID) [PMID 26949251]; PYHIN1 (IntAct/BioGRID) [PMID 25665578]; QRICH1 (IntAct/BioGRID) [PMID 26949251]; QSER1 (IntAct/BioGRID) [PMID 26949251]; RAB11A (BioGRID) [PMID 35271311]; RAB18 (IntAct/BioGRID) [PMID 26949251]; RACGAP1 (IntAct/BioGRID) [PMID 26949251]; RACK1 (IntAct/BioGRID) [PMID 26186194, 28514442, 33961781]; RAF1 (BioGRID) [PMID 36244648]; RAP1B (IntAct/BioGRID) [PMID 26949251]; RARA (BioGRID) [PMID 26496610, 35271311]; RBBP5 (IntAct/BioGRID) [PMID 26949251]; RBL2 (BIND) [PMID 15525513]; RBM17 (IntAct/BioGRID) [PMID 26949251]; RBM34 (IntAct/BioGRID) [PMID 26949251]; RBM39 (BioGRID) [PMID 28302793]; RBMXL1 (IntAct/BioGRID) [PMID 26949251]; RCOR1 (IntAct/BioGRID) [PMID 26949251]; RFX3 (IntAct/BioGRID) [PMID 26949251]; RHBDD1 (BioGRID) [PMID 31177093].
MKI67 interacts with RHBDF2 (BioGRID) [PMID 31177093]; RHEB (IntAct/BioGRID) [PMID 26949251]; RHOA (IntAct/BioGRID) [PMID 26949251]; RIC8A (IntAct/BioGRID) [PMID 26949251]; RIOX1 (IntAct/BioGRID) [PMID 26949251]; RMI1 (IntAct/BioGRID) [PMID 26949251]; RMI2 (IntAct/BioGRID) [PMID 26949251]; RNF113A (BioGRID) [PMID 35819319]; RNF168 (BioGRID) [PMID 27558965]; RNF2 (IntAct/BioGRID) [PMID 26949251]; RNF4 (BioGRID) [PMID 29180619]; RNF43 (BioGRID) [PMID 34702444]; RNGTT (IntAct/BioGRID) [PMID 26949251]; RNPS1 (IntAct/BioGRID) [PMID 26949251]; RPF1 (IntAct/BioGRID) [PMID 26949251]; RPF2 (IntAct/BioGRID) [PMID 26949251]; RPL10 (IntAct/BioGRID) [PMID 26496610, 26949251]; RPL10A (IntAct/BioGRID) [PMID 26949251]; RPL13A (IntAct/BioGRID) [PMID 26949251]; RPL15 (IntAct/BioGRID) [PMID 26949251]; RPL18 (IntAct/BioGRID) [PMID 26949251]; RPL19 (IntAct/BioGRID) [PMID 26949251]; RPL26L1 (IntAct/BioGRID) [PMID 26949251]; RPL29 (IntAct/BioGRID) [PMID 26949251]; RPL31 (BioGRID) [PMID 34079125].
MKI67 interacts with RPL32 (IntAct/BioGRID) [PMID 26949251]; RPL36AL (IntAct/BioGRID) [PMID 26949251]; RPL4 (IntAct/BioGRID) [PMID 30021884]; RPL9 (IntAct/BioGRID) [PMID 26949251]; RPL9P7 (IntAct/BioGRID) [PMID 26949251]; RPL9P8 (IntAct/BioGRID) [PMID 26949251]; RPN2 (IntAct/BioGRID) [PMID 26949251]; RPP14 (IntAct/BioGRID) [PMID 26949251]; RPP38 (IntAct/BioGRID) [PMID 26949251]; RPS27L (IntAct/BioGRID) [PMID 26949251]; RPS29 (IntAct/BioGRID) [PMID 26949251]; RPS5 (IntAct/BioGRID) [PMID 26949251]; RPS6 (IntAct/BioGRID) [PMID 29568061, 34079125]; RPS6KA6 (IntAct/BioGRID) [PMID 32707033]; RPS8 (IntAct/BioGRID) [PMID 26949251]; RPSA (IntAct/BioGRID) [PMID 26949251]; RRBP1 (IntAct/BioGRID) [PMID 30021884]; RRN3P2 (IntAct/BioGRID) [PMID 26949251]; RRP15 (IntAct/BioGRID) [PMID 26949251]; RRP1B (IntAct) [PMID 19710015, 20926688]; RRP7A (IntAct/BioGRID) [PMID 26949251]; RRS1 (IntAct/BioGRID) [PMID 26949251]; RSL1D1 (IntAct/BioGRID) [PMID 26949251]; RSL24D1 (IntAct/BioGRID) [PMID 26949251]; RUVBL2 (BIND) [PMID 15829968].
MKI67 interacts with RYBP (IntAct/BioGRID) [PMID 34316702]; S100A7 (IntAct/BioGRID) [PMID 26949251]; SAMD1 (IntAct/BioGRID) [PMID 26949251]; SCAF11 (IntAct/BioGRID) [PMID 26949251]; SCARB2 (IntAct/BioGRID) [PMID 30833792]; SCRIB (IntAct/BioGRID) [PMID 26949251]; SDAD1 (IntAct/BioGRID) [PMID 26949251]; SENP3 (IntAct/BioGRID) [PMID 26949251]; SEPHS2 (BioGRID) [PMID 35831314]; SERPINB13 (BIND) [PMID 15829968]; SERPINB4 (IntAct/BioGRID) [PMID 26949251]; SERPINB7 (IntAct/BioGRID) [PMID 26949251]; SETD1A (IntAct/BioGRID) [PMID 26949251]; SF3A3 (IntAct/BioGRID) [PMID 26949251]; SF3B1 (HPRD) [PMID 15848144]; SF3B3 (HPRD) [PMID 15848144]; SF3B5 (IntAct/BioGRID) [PMID 26949251]; SFPQ (HPRD) [PMID 15848144]; SHCBP1 (IntAct/BioGRID) [PMID 26949251]; SHOC2 (IntAct/BioGRID) [PMID 26949251]; SINHCAF (BioGRID) [PMID 22865885]; SIPA1L1 (IntAct/BioGRID) [PMID 26949251]; SIRT6 (BioGRID) [PMID 34244565]; SIRT7 (BioGRID) [PMID 22586326]; SLC25A6 (IntAct/BioGRID) [PMID 26949251].
MKI67 interacts with SLC33A1 (IntAct/BioGRID) [PMID 26496610]; SLFN11 (BioGRID) [PMID 33536335]; SMARCA2 (IntAct/BioGRID) [PMID 26949251]; SMARCAL1 (IntAct/BioGRID) [PMID 26949251]; SMARCD2 (IntAct/BioGRID) [PMID 26949251]; SMC1A (BioGRID) [PMID 31010829]; SMC3 (BioGRID) [PMID 31010829]; SMC5 (IntAct) [PMID 36373674]; SMC6 (IntAct/BioGRID) [PMID 26496610]; SMG1 (IntAct/BioGRID) [PMID 26949251]; SMN1 (IntAct/BioGRID) [PMID 21900206]; SMN2 (IntAct/BioGRID) [PMID 21900206]; SMURF1 (BioGRID) [PMID 34662580]; SNRNP200 (IntAct/BioGRID/HPRD) [PMID 15848144, 26949251]; SNRNP40 (BioGRID) [PMID 37689310]; SNRNP70 (BioGRID) [PMID 29802200]; SNRPA1 (HPRD) [PMID 15848144]; SNW1 (IntAct/BioGRID) [PMID 26949251]; SON (IntAct/BioGRID) [PMID 26949251]; SOX2 (IntAct) [PMID 34591642]; SP1 (IntAct/BioGRID) [PMID 26949251]; SPATS2 (IntAct/BioGRID) [PMID 26949251]; SPEN (IntAct/BioGRID) [PMID 26949251]; SPTY2D1 (IntAct/BioGRID) [PMID 26949251]; SRC (IntAct) [PMID 17474147].
MKI67 interacts with SRPK1 (IntAct/BioGRID) [PMID 26949251]; SRPK2 (IntAct/BioGRID) [PMID 26949251]; SRPRA (IntAct/BioGRID) [PMID 26949251]; SRSF1 (HPRD) [PMID 15848144]; SRSF3 (IntAct/BioGRID) [PMID 26949251]; SRSF4 (IntAct/BioGRID) [PMID 26949251]; SRSF5 (IntAct/BioGRID) [PMID 26949251]; SRSF6 (IntAct/BioGRID) [PMID 26949251]; SRSF8 (IntAct/BioGRID) [PMID 26949251]; STAG2 (BioGRID) [PMID 31010829]; STAU1 (IntAct/BioGRID) [PMID 26949251, 36232890]; STAU2 (IntAct/BioGRID) [PMID 26949251]; STK36 (IntAct/BioGRID) [PMID 32707033]; STOML2 (IntAct/BioGRID) [PMID 26949251]; STXBP1 (IntAct/BioGRID) [PMID 26949251, 35831314]; STXBP2 (BioGRID) [PMID 35831314]; SUMO1 (IntAct/BioGRID) [PMID 26949251]; SUMO2 (BioGRID) [PMID 19394292]; SUZ12 (IntAct/BioGRID) [PMID 26949251]; SWSAP1 (IntAct) [PMID 31665741]; SYNCRIP (IntAct/BioGRID) [PMID 26496610]; TADA1 (IntAct/BioGRID) [PMID 26949251]; TAF1 (BIND) [PMID 15988478]; TAF10 (IntAct/BioGRID) [PMID 26949251]; TAF15 (IntAct/BioGRID) [PMID 26949251].
MKI67 interacts with TAF5L (IntAct/BioGRID) [PMID 26949251]; TAF6 (IntAct/BioGRID) [PMID 26949251]; TAF6L (IntAct/BioGRID) [PMID 26949251]; TAF9B (IntAct/BioGRID) [PMID 26949251]; TBK1 (IntAct) [PMID 29251827]; TBL3 (IntAct/BioGRID) [PMID 26949251]; TBRG4 (IntAct/BioGRID) [PMID 26949251]; TCOF1 (IntAct/BioGRID/HPRD) [PMID 15848144, 26949251]; TCP1 (IntAct/BioGRID) [PMID 26949251]; TENT4B (IntAct/BioGRID) [PMID 26949251]; TERF2 (IntAct/BioGRID) [PMID 26949251]; TERF2IP (BioGRID) [PMID 34079125]; TFB2M (IntAct/BioGRID) [PMID 26949251]; TFIP11 (IntAct/BioGRID) [PMID 26949251]; THOC1 (IntAct/BioGRID) [PMID 26949251]; THOC5 (IntAct/BioGRID) [PMID 26949251]; TIA1 (IntAct/BioGRID) [PMID 26949251]; TICRR (IntAct/BioGRID) [PMID 26949251]; TIGD1 (IntAct/BioGRID) [PMID 26949251]; TIPARP (BioGRID) [PMID 35439318]; TK1 (IntAct/BioGRID) [PMID 21900206]; TMEM214 (IntAct/BioGRID) [PMID 26949251]; TMPO (BioGRID) [PMID 35831314]; TOLLIP (BioGRID) [PMID 33545068]; TOMM22 (IntAct/BioGRID) [PMID 26949251].
MKI67 interacts with TOP1 (IntAct/BioGRID/HPRD) [PMID 15848144]; TOP2A (HPRD) [PMID 15848144]; TOX4 (IntAct/BioGRID) [PMID 26949251]; TP63 (BIND) [PMID 15944736]; TPX2 (IntAct/BioGRID) [PMID 26949251]; TRAIP (BioGRID) [PMID 27462463]; TRIB2 (IntAct/BioGRID) [PMID 32707033]; TRIM28 (BioGRID) [PMID 25882849]; TRIM37 (BioGRID) [PMID 32908313]; TRIM55 (BioGRID) [PMID 31391242]; TRIM63 (BioGRID) [PMID 31391242]; TRIM67 (BioGRID) [PMID 36215168]; TRIP4 (BioGRID) [PMID 27684187]; TRRAP (IntAct/BioGRID) [PMID 26949251]; TSFM (IntAct/BioGRID) [PMID 26949251]; TSSK1B (IntAct/BioGRID) [PMID 28514442]; TTF1 (IntAct/BioGRID) [PMID 26949251]; TUBA8 (IntAct/BioGRID) [PMID 26949251]; U2AF2 (IntAct/BioGRID) [PMID 26949251]; UBC (BioGRID) [PMID 16196087]; UHRF1 (IntAct/BioGRID) [PMID 26949251]; ULK3 (BioGRID) [PMID 35271311]; UNC45A (IntAct/BioGRID) [PMID 26949251]; USP11 (BioGRID) [PMID 36490346]; USP36 (IntAct/BioGRID) [PMID 26949251].
MKI67 interacts with USP39 (IntAct/BioGRID) [PMID 26949251]; USP53 (BioGRID) [PMID 35654790]; UTP14A (IntAct/BioGRID) [PMID 26949251]; UTP18 (IntAct/BioGRID) [PMID 26949251]; UTP20 (IntAct/BioGRID) [PMID 26949251]; UTP3 (IntAct/BioGRID) [PMID 26949251]; UTP6 (IntAct/BioGRID) [PMID 26949251]; UTRN (IntAct/BioGRID) [PMID 26949251]; VCP (IntAct/BioGRID) [PMID 26949251]; VDAC2 (IntAct/BioGRID) [PMID 26949251]; VIRMA (BioGRID) [PMID 29507755]; VPS25 (IntAct/BioGRID) [PMID 26949251]; VPS35 (IntAct) [PMID 24980502]; VPS39 (IntAct/BioGRID) [PMID 26949251]; VPS52 (IntAct/BioGRID) [PMID 26949251]; VPS53 (IntAct/BioGRID) [PMID 26949251]; VRK2 (IntAct/BioGRID) [PMID 26949251]; WDR18 (IntAct/BioGRID) [PMID 26949251]; WDR3 (IntAct/BioGRID) [PMID 26949251]; WDR36 (IntAct/BioGRID) [PMID 26949251]; WDR46 (IntAct/BioGRID) [PMID 26949251]; WDR48 (IntAct/BioGRID) [PMID 26949251]; WDR74 (IntAct/BioGRID) [PMID 26949251]; WDR76 (IntAct/BioGRID) [PMID 26949251]; XPC (IntAct/BioGRID) [PMID 26949251].
MKI67 interacts with XRCC6 (BioGRID) [PMID 30585729]; XRN2 (IntAct/BioGRID) [PMID 26949251]; YBX3 (IntAct/BioGRID) [PMID 26949251]; YLPM1 (IntAct/BioGRID) [PMID 26949251]; YTHDF1 (IntAct/BioGRID) [PMID 26949251]; YTHDF2 (IntAct/BioGRID) [PMID 26949251]; YTHDF3 (IntAct/BioGRID) [PMID 26949251]; YY1 (IntAct/BioGRID) [PMID 26949251]; ZBTB7A (IntAct/BioGRID) [PMID 26949251]; ZC3H11A (BioGRID) [PMID 35271311]; ZC3H14 (IntAct/BioGRID) [PMID 26949251]; ZCCHC7 (IntAct/BioGRID) [PMID 26949251]; ZCCHC8 (IntAct/BioGRID) [PMID 26949251]; ZFP91 (IntAct/BioGRID) [PMID 26949251]; ZMYM4 (IntAct/BioGRID) [PMID 26949251]; ZNF106 (IntAct/BioGRID) [PMID 26949251]; ZNF131 (IntAct/BioGRID) [PMID 26949251]; ZNF148 (IntAct/BioGRID) [PMID 26949251]; ZNF335 (IntAct) [PMID 19131338]; ZNF384 (IntAct/BioGRID) [PMID 26949251]; ZNF512 (BioGRID) [PMID 35271311]; ZRANB1 (BioGRID) [PMID 33853758, 35944360]; ZW10 (IntAct/BioGRID) [PMID 26949251].